HEMATOXYLIN
Homo sapiens, Probes & Drugs

Targets (17):
- MAPK1 (mitogen-activated protein kinase 1): biochemical pActivity 4.4
- KIT (KIT proto-oncogene, receptor tyrosine kinase): biochemical pActivity 5.57
- SRC (SRC proto-oncogene, non-receptor tyrosine kinase): biochemical pActivity 6.36
- TDP1 (tyrosyl-DNA phosphodiesterase 1): biochemical pActivity 5.8
- FFP: biochemical pActivity 4.5
- FGFR1 (fibroblast growth factor receptor 1): biochemical pActivity 6.5
- MAPT (microtubule associated protein tau): biochemical pActivity 4.85
- FLT1 (fms related receptor tyrosine kinase 1): biochemical pActivity 5.54
- RECQL (RecQ like helicase): biochemical pActivity 4.9
- REP: biochemical pActivity 6.66
- MET (MET proto-oncogene, receptor tyrosine kinase): biochemical pActivity 6.4
- HPGD (15-hydroxyprostaglandin dehydrogenase): biochemical pActivity 4.95
- KDM4E (lysine demethylase 4E): biochemical pActivity 4.85
- FBXO3 (F-box protein 3): biochemical pActivity 4.85
- KDR (kinase insert domain receptor): biochemical pActivity 5.68
- ERBB2 (erb-b2 receptor tyrosine kinase 2): biochemical pActivity 6.02
- EGFR (epidermal growth factor receptor): biochemical pActivity 5.47
